Decreased Platelet Aggregation MP:0009549
Mus musculus, Enrichr library MGI Mammalian Phenotype Level 4 2024

Set type: genes associated with a phenotype
Resource: http://www.informatics.jax.org/

Genes (53):
- Abcg5 (ATP binding cassette subfamily G member 5)
- Agbl4 (ATP/GTP binding protein-like 4)
- Ap3d1 (adaptor-related protein complex 3, delta 1 subunit)
- Bloc1s6 (biogenesis of lysosomal organelles complex-1, subunit 6, pallidin)
- Capn1 (calpain 1)
- Cd40 (CD40 antigen)
- Cd40lg (CD40 ligand)
- Clec1b (C-type lectin domain family 1, member b)
- Clic1 (chloride intracellular channel 1)
- Dtnbp1 (dystrobrevin binding protein 1)
- Emilin1 (elastin microfibril interfacer 1)
- Emilin2 (elastin microfibril interfacer 2)
- Entpd1 (ectonucleoside triphosphate diphosphohydrolase 1)
- F11 (coagulation factor XI)
- Fads2 (fatty acid desaturase 2)
- Fcer1g (Fc receptor, IgE, high affinity I, gamma polypeptide)
- Fermt3 (fermitin family member 3)
- Fga (fibrinogen alpha chain)
- Fgg (fibrinogen gamma chain)
- Gas6 (growth arrest specific 6)
- Gnaq (guanine nucleotide binding protein, alpha q polypeptide)
- Gnaz (guanine nucleotide binding protein, alpha z subunit)
- Gp6 (glycoprotein 6 platelet)
- Inpp5d (inositol polyphosphate-5-phosphatase D)
- Itga2 (integrin alpha 2)
- Itga2b (integrin alpha 2b)
- Lat (linker for activation of T cells)
- Lcp2 (lymphocyte cytosolic protein 2)
- Mertk (MER proto-oncogene tyrosine kinase)
- Mink1 (misshapen-like kinase 1 (zebrafish))
- Tec (tec protein tyrosine kinase)
- P2ry1 (purinergic receptor P2Y, G-protein coupled 1)
- P2ry12 (purinergic receptor P2Y, G-protein coupled 12)
- Pear1 (platelet endothelial aggregation receptor 1)
- Pik3c2a (phosphatidylinositol-4-phosphate 3-kinase catalytic subunit type 2 alpha)
- Pik3cb (phosphatidylinositol-4,5-bisphosphate 3-kinase catalytic subunit beta)
- Pik3cg (phosphatidylinositol-4,5-bisphosphate 3-kinase catalytic subunit gamma)
- Plcg2 (phospholipase C, gamma 2)
- Pld1 (phospholipase D1)
- Ptgs1 (prostaglandin-endoperoxide synthase 1)
- Ptpn9 (protein tyrosine phosphatase, non-receptor type 9)
- Rab27a (RAB27A, member RAS oncogene family)
- Rab27b (RAB27B, member RAS oncogene family)
- Ranbp10 (RAN binding protein 10)
- Rap1b (RAS related protein 1b)
- Rasgrp2 (RAS, guanyl releasing protein 2)
- Scube1 (signal peptide, CUB domain, EGF-like 1)
- Stim1 (stromal interaction molecule 1)
- Tbxas1 (thromboxane A synthase 1, platelet)
- Tmem163 (transmembrane protein 163)
- Treml1 (triggering receptor expressed on myeloid cells-like 1)
- Vps33a (VPS33A CORVET/HOPS core subunit)
- Vwf (Von Willebrand factor)
